Organism: Mus musculus
Source: Enrichr library MGI Mammalian Phenotype 2017
Set type: genes associated with a phenotype

Genes (9):
Pdpn Cited2 Ece1 Mgrn1 Cfc1 Hspg2 Lefty2 Ackr3 Nprl3

Gene list: MP:0010426 abnormal heart and great artery attachment
